Gene list: ARP2/3 PROTEIN COMPLEX
Species: Homo sapiens
Database: Enrichr library COMPARTMENTS Curated 2025
Set type: proteins located in a subcellular compartment
Resource: https://compartments.jensenlab.org/Search

Genes (9):
- ARPC5 (actin related protein 2/3 complex subunit 5)
- ARPC5L (actin related protein 2/3 complex subunit 5 like)
- ARPC3 (actin related protein 2/3 complex subunit 3)
- ARPC1B (actin related protein 2/3 complex subunit 1B)
- ARPC1A (actin related protein 2/3 complex subunit 1A)
- ARPC4-TTLL3 (ARPC4-TTLL3 readthrough)
- ACTR3 (actin related protein 3)
- ARPC2 (actin related protein 2/3 complex subunit 2)
- ACTR2 (actin related protein 2)
